GO term: peptidyl-lysine 4-dioxygenase activity
Species: Rattus norvegicus
Database: Gene Ontology annotations
Description: Catalysis of the reaction: protein L-lysine + 2-oxoglutarate + O2 = protein 4-hydroxy-L-lysine + succinate + CO2.
Identifier: GO:0106156
Parent terms: is a 2-oxoglutarate-dependent dioxygenase activity; is a catalytic activity, acting on a protein
Aspect: molecular function
Evidence codes: ISO sequence orthology

Genes annotated directly (1):
- Jmjd4 (jumonji domain containing 4): enables, ISO
